Organism: Rattus norvegicus
Source: miEAA, GO Annotations indirect mature

microRNAs (1):
- rno-miR-29a-3p

microRNA set: tumor necrosis factor receptor activity (GO:0005031)
